Organism: Sus scrofa
Source: Gene Ontology annotations
Aspect: biological process
Evidence codes: IEA electronic annotation; ISS sequence or structural similarity

Genes annotated directly (2):
- RAB34 (RAB34, member RAS oncogene family): involved in, ISS
- RAB32 (RAB32, member RAS oncogene family): involved in, IEA; ISS

Genes annotated directly: involved in, IEA (4):
- PIKFYVE (phosphoinositide kinase, FYVE-type zinc finger containing)
- RAB14 (RAB14, member RAS oncogene family)
- RAB43 (RAB43, member RAS oncogene family)
- SLC9A9 (solute carrier family 9 member A9)

Further genes annotated to more specific terms (9):
- SRPX (sushi repeat containing protein X-linked)
- RAB38 (RAB38, member RAS oncogene family)
- RAB39A (RAB39A, member RAS oncogene family)
- TMEM175 (transmembrane protein 175)
- RAB7B (RAB7B, member RAS oncogene family)
- RAB20 (RAB20, member RAS oncogene family)
- CLN3 (CLN3 lysosomal/endosomal transmembrane protein, battenin)
- SLC4A7 (solute carrier family 4 member 7)
- CORO1A (coronin 1A)

GO term: phagosome maturation
A process that is carried out at the cellular level which results in the arrangement of constituent parts of a phagosome within a cell. Phagosome maturation begins with endocytosis and formation of the early phagosome and ends with the formation of the hybrid organelle, the phagolysosome.
Identifier: GO:0090382
Parent terms: is a organelle organization
Child terms with annotated genes: phagolysosome assembly (11); phagosome acidification (4)
